Life stage: 385 min post first-cleavage Ce
Species: Caenorhabditis elegans
Database: WormBase development annotations
Description: The time period encompassing the 385th minute post first cleavage at 20 Centigrade with respect to Sulston's lineage tree.
Identifier: WBls:0000496
Parent terms: is a occurrent; is a C. elegans life stage occurring during bean embryo; part of bean embryo Ce

Genes expressed at this stage: WBPaper00040986 (56):
- alr-1 (Homeobox ARX homolog alr-1)
- myrf-2 (Myelin regulatory factor homolog 2, N-terminal)
- pal-1 (Homeobox protein pal-1)
- ceh-43 (Homeobox domain-containing protein;Homeobox protein ceh-43)
- nfyb-1 (Nuclear transcription factor Y subunit nfyb-1)
- tps-2 (Alpha,alpha-trehalose-phosphate synthase;Trehalose-6-phosphate phosphatase C-terminal domain-containing protein)
- cdc-5L (Cell division cycle 5-like protein)
- pha-4 (Defective pharyngeal development protein 4)
- nhr-69 (Nuclear hormone receptor family member nhr-69)
- sup-37 (C2H2-type domain-containing protein)
- ttx-3 (LIM/homeobox protein ttx-3)
- egl-5 (Homeobox protein egl-5)
- rbm-26 (C3H1-type domain-containing protein;RRM domain-containing protein)
- nhr-171 (Nuclear receptor domain-containing protein)
- swsn-7 (ARID domain-containing protein;SWI/SNF chromatin remodeling complex subunit swsn-7)
- glp-1 (glp-1/Notch intracellular domain)
- pgp-3 (Multidrug resistance protein pgp-3)
- egl-27 (Egg-laying defective protein 27;GATA-type domain-containing protein)
- die-1 (C2H2-type domain-containing protein)
- lin-26 (Transcription factor lin-26)
- cnd-1 (Neurogenic differentiation factor 1)
- elt-6 (Transcription factor elt-6)
- zip-8 (bZIP transcription factor 8)
- ceh-21 (Homeobox protein ceh-21)
- mnm-2 (Zinc finger protein mnm-2)
- lsy-27 (Zinc finger protein lsy-27)
- F21D5.9 (C2H2-type domain-containing protein)
- fkh-4 (Forkhead box protein fkh-4)
- sdz-28 (BTB domain-containing protein)
- dhhc-10 (Palmitoyltransferase)
- nhr-25 (Nuclear hormone receptor family member nhr-25)
- nhr-23 (Nuclear hormone receptor family member nhr-23)
- ceh-16 (Homeobox protein engrailed-like ceh-16)
- nhr-49 (NR LBD domain-containing protein;Nuclear hormone receptor family member nhr-49)
- nhr-68 (NR LBD domain-containing protein;Nuclear hormone receptor family member nhr-68)
- eor-1 (C2H2-type domain-containing protein;Zinc finger protein)
- attf-4 (AT hook-containing protein attf-4)
- ama-1 (DNA-directed RNA polymerase II subunit RPB1)
- ges-1 (Gut esterase 1)
- cep-1 (Transcription factor cep-1)
- moe-3 (CCCH-type zinc finger protein moe-3)
- ceh-6 (Homeobox protein ceh-6)
- ceh-41 (Homeobox domain-containing protein)
- madf-10 (MADF domain-containing protein)
- mab-5 (Homeobox protein mab-5)
- C25D7.10 (TPT domain-containing protein)
- tbx-8 (T-box transcription factor tbx-8)
- gadr-1 (pseudo)
- unc-130 (Forkhead box protein unc-130)
- rad-54.L2 (Helicase ARIP4;Helicase ATP-binding domain-containing protein)
- lin-39 (Homeobox protein lin-39)
- dsl-1 (Delta-like protein dsl-1)
- C50F7.5 (Basic proline-rich protein)
- saeg-2 (Suppressor of activated egl-4 protein 2)
- R144.3 (C2H2-type domain-containing protein)
- elt-1 (GATA-type domain-containing protein;Transcription factor elt-1)
